GO term: ESCRT-0 complex
Species: Sus scrofa
Database: Gene Ontology annotations
Description: A protein complex required for the recycling of Golgi proteins, formation of lumenal membranes and sorting of ubiquitinated proteins into those membranes. This complex includes Vps1p and Hse1p in yeast and the Hrs and STAM proteins in mammals.
Identifier: GO:0033565
Synonyms: Hrs/STAM complex; Vps27p-Hse1p complex
Parent terms: is a ESCRT complex
Aspect: cellular component
Evidence codes: IBA biological aspect of ancestor; IEA electronic annotation

Genes annotated directly (2):
- STAM2 (signal transducing adaptor molecule 2): part of, IEA
- STAM (signal transducing adaptor molecule): part of, IBA; IEA
